ARL15
Homo sapiens, miEAA, NPInter mature

microRNAs (26):
hsa-miR-100-3p, hsa-miR-1253, hsa-miR-186-3p, hsa-miR-202-3p, hsa-miR-21-3p, hsa-miR-27b-3p, hsa-miR-302a-3p, hsa-miR-3133, hsa-miR-3166, hsa-miR-320a-3p, hsa-miR-320b, hsa-miR-320c, hsa-miR-320d, hsa-miR-34b-3p, hsa-miR-34c-3p, hsa-miR-380-3p, hsa-miR-425-3p, hsa-miR-4272, hsa-miR-4289, hsa-miR-4311, hsa-miR-433-3p, hsa-miR-570-3p, hsa-miR-573, hsa-miR-590-3p, hsa-miR-595,
hsa-miR-9-3p
